Organism: Homo sapiens
Source: ChEA3 tissue library, breast
Content: genes co-expressed with the factor in samples of this tissue

Co-expressed genes (300):
RAP1A RP11-886H22.1 RP11-461G12.2 TIMMDC1 TMEM59 ARPC2 RPL17-C18orf32 SH2D7 CDKN2A PAICSP1 RAB2A RPL13AP3 CHURC1-FNTB PSMB2 RP11-49K24.6 PPIA RNF39 MSRB2 RP11-428J1.2 RP11-691N7.6 COX17 GNG5 COX20P1 RPL10AP2 ATG10
CSTB RBM34 DRAM2 RP11-819M15.2 RHEB RTCA CXCL17 SNU13 FBXL5 MGST3 NDFIP1 MCUB SUB1 RP11-234A1.1 TUSC1 FSCN3 TXN COPS2 STX12 RP11-561B11.2 AC005480.1 ASPH RP11-382N13.1 CCDC74BP1 COX7B
RPS6 ACADM SLC25A12 ATXN10 PAN3 RP1-228H13.1 RWDD4 FABP4 DDTL BCAP29 RPS13P2 RP5-837O21.2 CAMK2N1 SSX5 AIMP1 KCNK1 AC110615.1 NEK5 HDDC2 IER3IP1 CMAS SLC5A2 CES1P1 SELENOF RP3-477M7.5
RPL21P131 AIDA RAC1 PTS MYOT CPNE2 MIX23 RTP4 MTND2P18 RHOXF1 POLR1C NDUFV2 NDUFB6 RP11-820K3.2 HNRNPD TRDN MTCO3P30 RP11-166B2.1 COPS8 MICOS10 QRFPR GCSH PHC1 RARRES2 TNNT3
MYF6 CTD-2026G22.1 SLN DMAC1 MRPS15 COX7A1 MTND4P34 CIAO2A RPL5P9 TNNI2 TRAPPC3 MYL2 RPS3AP26 SOD1 IL18 HINT1 LSM4 KCMF1 PFN4 MTND6P9 AC025750.7 ADSS2 ETFDH CTRL RP11-402G3.4
SPDYA ZNF573 YBX3 CASP4 MYO1E BOLA2 ZNRF2 EMP1 ARPC5 UGT1A8 UBE2R2 AC002985.3 FAM114A2 UBE2B SDCBP2 EGFL6 RIOX2 PRKAG2 CSTA NEMP2 NFU1 PPP2CA PYROXD1 LSM5 HEBP2
RWDD3 MTIF3 MMP27 SH3GLB1 HPGDS SLC9B2 TMCO1 MGST1 PTER FAS CDO1 DCLRE1CP1 PSME3IP1 MAP7D1 OPN3 SETD6 RP11-42L13.3 HNRNPDL PTMA EBF3 RALA FHL1 DPH5 HFM1 CCNK
RP1-172B20.6 CHRAC1 OPTN B3GNT5 CAB39 SNCG OR10J7P FAM162A OR6C76 IMPACT SEPHS1P7 RPL21P67 DUT BMAL1 GTF2A2 LAD1 DHRS7C CATSPER3 RPS27P27 FKBP5 VN1R92P RPL12P38 FBXO8 TRMT6 SRD5A3
RWDD1 ABLIM3 RP11-546B8.5 SRP14 ZKSCAN8P1 UBA3 TOMM20L MGST2 UQCRQ OR5H8 PALMD EIF1AX MACROH2A1 AL365273.1 ANXA8 CFAP58 CBY1 ZNF706 MIER1 CREG1 COMMD6 FGF16 SRI OCIAD1 LITAF
OR7E25P DHRS7 MEAF6 CHMP5 MRPL47 MTND6P25 RPL22L1 CTD-2528L19.4 EIF5AL1 TIPRL RAD51AP2 LIN52 CNIH1 SEL1L2 OXCT1 MRPS21 DHDDS RP5-874C20.8 AMPD1 ITGB1BP1 ANXA11 UBLCP1 PON2 MAT2B RPL17
TFB2M UCHL5 OR5AK4P PROSER2 DCAF6 DUSP1 CTD-2228K2.2 EXOSC3P1 ART5 SNRPGP2 MTND5P29 PMFBP1 KDSR RPL22 C1orf21 RPS20 MTCO2P23 MAP2K1 RAB1A LRRC4 RNF141 RIN2 H3-3A PDCD5 RAB9A
IFNGR2 PYURF AP3S1 FANCL CMPK1 MTCO3P22 AK3 CLINT1 EGFLAM AIFM2 GNPAT ZNF840P SERP1 CES1 AC006445.7 ACTR3 DNAJA2 JAZF1 TRIM63 PFDN2 UBE2D2 TOMM5 ETS2 OLA1 FAM43A

Transcription factor: MBD2 (methyl-CpG binding domain protein 2)
